Autosomal Dominant Emery-Dreifuss Muscular Dystrophy (disorder)
Homo sapiens, DisGeNET, all sources

UMLS: C0410190
Class: Disease or Syndrome

Score 0.3 or more (5):
LMNA, SYNE1, SYNE2, TMEM43, EMD

Score below 0.1, mostly text-mined (5):
ANKRD2, COL6A3, DES, NAP1L1, TMEM201
